Disease: Popliteal pterygium
Species: Homo sapiens
Database: DisGeNET, all sources
UMLS: C3805420
Class: Finding

Score 0.1 to 0.3 (6):
- CHRNG (cholinergic receptor nicotinic gamma subunit)
- IRF6 (interferon regulatory factor 6)
- MYH3 (myosin heavy chain 3)
- GPC6 (glypican 6)
- RIPK4 (receptor interacting serine/threonine kinase 4)
- BHLHA9 (basic helix-loop-helix family member a9)
